PCNA (Homo sapiens): relations recorded in curated interaction databases (part 2 of 2)

PCNA interacts with PCMT1 (IntAct) [PMID 26030842]; PDCD10 (BioGRID) [PMID 22863883]; PDE4D (IntAct) [PMID 26030842]; PDHX (IntAct) [PMID 26030842]; PDLIM3 (IntAct) [PMID 26030842]; PDS5B (IntAct/BioGRID) [PMID 22293751]; PFKM (BioGRID) [PMID 20849852]; PGAM1 (IntAct/BioGRID) [PMID 20849852]; PGK1 (IntAct/BioGRID) [PMID 20849852, 26030842]; PHB1 (BioGRID) [PMID 27025967]; PHGDH (IntAct) [PMID 28877994]; PIAS1 (BioGRID) [PMID 32900933]; PIAS2 (BioGRID) [PMID 32900933]; PIDD1 (BioGRID) [PMID 21415862]; PIGK (IntAct) [PMID 26030842]; PKLR (BioGRID) [PMID 20849852]; PKNOX1 (BIND) [PMID 12520008]; PKNOX2 (BIND) [PMID 11972344]; PLAA (BioGRID) [PMID 22863883]; PLD6 (BioGRID) [PMID 28803780]; PLEKHA7 (IntAct) [PMID 28877994]; PLEKHM3 (IntAct) [PMID 26030842]; PLIN2 (IntAct) [PMID 26030842]; PLXDC1 (IntAct) [PMID 26030842]; PMPCB (IntAct) [PMID 26030842].
PCNA interacts with PMS2 (BioGRID) [PMID 15225546, 17148452, 28439008]; POLA1 (BioGRID/HPRD) [PMID 9563011, 22939629, 26344197, 35831314]; POLA2 (BioGRID) [PMID 35831314]; POLB (BIND/BioGRID/HPRD) [PMID 12063248, 14988403, 25184665]; POLD1 (BIND/IntAct/BioGRID/HPRD) [PMID 9563011, 11328591, 12171929, 12403614, 14988403, 15805117 and 5 more]; POLD2 (BIND/IntAct/BioGRID) [PMID 11328591, 11986310, 16000169, 24939902, 26030842, 26496610 and 1 more]; POLD3 (BIND/IntAct/DIP/BioGRID/HPRD) [PMID 11328591, 11595739, 12171929, 15576034, 16000169, 16510448 and 4 more]; POLD4 (IntAct/BioGRID/HPRD) [PMID 16510448, 24022480]; POLDIP2 (BIND/BioGRID/HPRD) [PMID 12522211]; POLE (BIND/BioGRID/HPRD) [PMID 12171929, 20227374, 24958773, 26344197, 26903512, 35831314]; POLE3 (BioGRID) [PMID 35831314]; POLH (IntAct/BioGRID/HPRD) [PMID 11585903, 15149598, 15342632, 16763556, 20129057, 20159558 and 16 more]; POLI (BioGRID/HPRD) [PMID 11724965, 15342632, 16763556, 18931444, 23248005, 26903512 and 2 more]; POLK (BioGRID) [PMID 16611994, 20227374, 22157819, 26903512, 34667155]; POLL (BioGRID/HPRD) [PMID 11784855, 12081642, 12368291]; POLM (HPRD) [PMID 11724965]; POLN (BioGRID) [PMID 16611994, 19995904, 22456510, 24768535]; POLR2A (DIP/BioGRID) [PMID 18562274, 21880767, 32398829, 32900933]; POLR2B (DIP) [PMID 18562274]; POLR2C (DIP) [PMID 18562274]; POLR2D (DIP) [PMID 18562274]; POLR2E (DIP) [PMID 18562274]; POLR2G (DIP) [PMID 18562274]; POLR2I (DIP) [PMID 18562274]; POLR3H (IntAct) [PMID 26030842].
PCNA interacts with POM121C (IntAct/BioGRID) [PMID 26030842, 26496610]; PPIA (IntAct/BioGRID) [PMID 20849852]; PPIB (BioGRID) [PMID 26344197]; PPIE (BioGRID) [PMID 27684187]; PPM1B (IntAct) [PMID 26030842]; PPME1 (BioGRID) [PMID 26499835]; PPP1CA (HPRD) [PMID 17274640]; PPP1CB (IntAct) [PMID 26030842]; PPP1CC (IntAct/BioGRID) [PMID 17274640]; PPP1R12B (IntAct) [PMID 26030842]; PPP1R3C (IntAct) [PMID 26030842]; PPP4R3A (IntAct) [PMID 26030842]; PRDX3 (IntAct/BioGRID) [PMID 26496610]; PRDX6 (IntAct/BioGRID) [PMID 20849852, 26030842]; PRIM1 (BioGRID) [PMID 35831314]; PRIM2 (BioGRID/HPRD) [PMID 9563011, 35831314]; PRKCZ (IntAct/BioGRID) [PMID 32707033]; PRKD2 (IntAct/BioGRID) [PMID 32707033]; PRKDC (BIND/BioGRID/HPRD) [PMID 12171929]; PRKN (BioGRID) [PMID 19285961, 28430587, 32929329, 35256949, 35509820]; PRMT1 (BioGRID) [PMID 34728620]; PRXL2A (IntAct) [PMID 26030842]; PSMD10 (BioGRID) [PMID 35831314]; PSME3 (IntAct) [PMID 26030842]; PTEN (BioGRID) [PMID 31685992].
PCNA interacts with PTMA (BioGRID/HPRD) [PMID 11310559]; PTP4A3 (IntAct) [PMID 17353931]; PTPN14 (IntAct) [PMID 22898364]; PUS1 (BioGRID) [PMID 26344197]; PYGB (IntAct) [PMID 26030842]; RAB7A (IntAct) [PMID 26030842]; RACK1 (IntAct) [PMID 26030842]; RAD17 (DIP) [PMID 12400013]; RAD18 (DIP/BioGRID/HPRD) [PMID 15359278, 17108083, 17720710, 18245774, 18316726, 18363965 and 22 more]; RAD21 (BioGRID) [PMID 22145905, 22939629, 26344197]; RAD23A (BioGRID) [PMID 22863883]; RAD50 (IntAct) [PMID 24651726]; RAD51 (DIP/BioGRID) [PMID 18562274, 25893307, 27694619]; RAD9A (DIP/BioGRID) [PMID 12400013]; RAF1 (IntAct/BioGRID) [PMID 36244648, 37045861]; RALY (IntAct) [PMID 26030842]; RANBP2 (BioGRID) [PMID 32900933]; RASA4 (IntAct) [PMID 26030842]; RASA4B (IntAct) [PMID 26030842]; RB1 (IntAct) [PMID 15681588]; RBBP6 (IntAct/BioGRID) [PMID 26496610]; RBBP8 (BioGRID/HPRD) [PMID 19342888]; RBM39 (BioGRID) [PMID 28302793]; RBM7 (IntAct/BioGRID) [PMID 26496610]; RBM8A (BioGRID) [PMID 35831314].
PCNA interacts with RECQL4 (BioGRID) [PMID 29229926]; RECQL5 (IntAct/DIP/BioGRID) [PMID 18562274, 32900933]; RELA (IntAct) [PMID 14743216]; RELCH (BioGRID) [PMID 35831314]; REV1 (BioGRID) [PMID 21690293, 23761444, 25614517]; RFC1 (IntAct/BioGRID/HPRD) [PMID 8861969, 8999859, 9092549, 9563011, 9649448, 10353443 and 11 more]; RFC2 (BIND/IntAct/BioGRID/HPRD) [PMID 8093561, 9228079, 12171929, 24958773, 26496610, 35271311]; RFC3 (BIND/BioGRID/HPRD) [PMID 9228079, 10051561, 12171929, 12766176, 24958773, 26344197]; RFC4 (IntAct/DIP/BioGRID/HPRD) [PMID 9228079, 10051561, 12171929, 12400013, 22939629, 24958773 and 3 more]; RFC5 (BIND/BioGRID/HPRD) [PMID 8999859, 9228079, 12171929, 24958773, 35831314]; RFWD3 (BioGRID) [PMID 30530694]; RGS5 (IntAct) [PMID 26030842]; RHEB (IntAct) [PMID 26030842]; RHOF (BioGRID) [PMID 31871319]; RIPK4 (IntAct/BioGRID) [PMID 32707033]; RMC1 (IntAct/BioGRID) [PMID 33144569]; RNASEH2A (BioGRID) [PMID 35271311]; RNF10 (IntAct) [PMID 26030842]; RNF113A (BioGRID) [PMID 35819319]; RNF20 (IntAct/BioGRID) [PMID 26496610]; RNF7 (IntAct) [PMID 26030842]; RNF8 (BioGRID) [PMID 18948756, 22980979, 35831895]; RPA1 (BioGRID/HPRD) [PMID 11254741, 12171929, 15831485, 20227374, 21504906, 24958773 and 1 more]; RPA2 (BioGRID) [PMID 11254741]; RPA3 (BioGRID) [PMID 11254741, 35831314].
PCNA interacts with RPL11 (IntAct) [PMID 26030842]; RPL14 (IntAct) [PMID 26030842]; RPL19 (IntAct) [PMID 26030842]; RPL22 (IntAct) [PMID 26030842]; RPL23A (IntAct) [PMID 26030842]; RPL24 (IntAct) [PMID 26030842]; RPL26 (IntAct) [PMID 26030842]; RPL29 (IntAct) [PMID 26030842]; RPLP1 (IntAct) [PMID 26030842]; RPN1 (IntAct) [PMID 28877994]; RPP14 (IntAct) [PMID 26030842]; RPRD1B (IntAct) [PMID 28877994]; RPS14 (IntAct) [PMID 26030842]; RPS15 (IntAct) [PMID 26030842]; RPS16 (DIP) [PMID 26751069]; RPS20 (IntAct) [PMID 26030842]; RPS27A (DIP/BioGRID/HPRD) [PMID 15149598, 18316726, 18719106, 21422291, 35271311]; RPS28 (IntAct) [PMID 26030842]; RPS6KA3 (IntAct) [PMID 26030842]; RPS6KB2 (BioGRID) [PMID 25324306]; RPSA (IntAct/BioGRID) [PMID 20849852, 28877994]; RRBP1 (IntAct) [PMID 28877994]; RRP12 (IntAct) [PMID 26030842]; RSPRY1 (IntAct) [PMID 28877994]; RUVBL2 (BioGRID) [PMID 12171929].
PCNA interacts with RYK (BioGRID) [PMID 21875946]; S100A8 (BioGRID) [PMID 888800000822]; SAFB (IntAct) [PMID 28877994]; SAR1B (IntAct/BioGRID) [PMID 26030842, 35844135]; SCAMP3 (IntAct) [PMID 26030842]; SCCPDH (IntAct) [PMID 26030842]; SDC4 (IntAct) [PMID 26030842, 28877994]; SDE2 (BioGRID) [PMID 27906959]; SEC13 (IntAct) [PMID 28877994]; SEC22A (IntAct/BioGRID) [PMID 26496610]; SEC23A (IntAct) [PMID 28877994]; SEC23B (IntAct) [PMID 28877994]; SEC23IP (HPRD) [PMID 16510448]; SEC24C (IntAct) [PMID 28877994]; SEH1L (IntAct) [PMID 28877994]; SEMA7A (IntAct) [PMID 28877994]; SENP8 (BioGRID) [PMID 28831681]; SEPHS1 (IntAct) [PMID 28877994]; SEPTIN2 (IntAct) [PMID 28877994]; SEPTIN7 (IntAct) [PMID 28877994]; SERINC1 (IntAct) [PMID 26030842]; SERPINB6 (IntAct) [PMID 26030842]; SERPINF1 (IntAct) [PMID 26030842]; SERPINH1 (IntAct) [PMID 28877994]; SET (IntAct) [PMID 26030842, 28877994].
PCNA interacts with SETD1A (IntAct) [PMID 28877994]; SETD3 (IntAct) [PMID 26030842]; SETD7 (IntAct) [PMID 26030842]; SETDB1 (BioGRID) [PMID 15327775]; SETMAR (BioGRID) [PMID 20457750]; SF1 (IntAct) [PMID 28877994]; SFPQ (IntAct) [PMID 28877994]; SGF29 (IntAct) [PMID 28877994]; SGSH (IntAct) [PMID 26030842]; SGTA (IntAct/BioGRID) [PMID 22863883, 28877994]; SH3BGRL2 (IntAct) [PMID 26030842]; SH3GL1 (IntAct) [PMID 28877994]; SH3GLB1 (IntAct) [PMID 26030842]; SH3KBP1 (IntAct) [PMID 28877994]; SHKBP1 (IntAct) [PMID 28877994]; SHPRH (BioGRID) [PMID 17108083, 28924044, 31973093]; SHTN1 (BioGRID) [PMID 35831314]; SIPA1L3 (IntAct) [PMID 28877994]; SIVA1 (IntAct/BioGRID) [PMID 21988832, 24958773, 26496610]; SKI (BioGRID) [PMID 25670202]; SKIC3 (IntAct) [PMID 26030842]; SLBP (IntAct) [PMID 28877994]; SLC16A11 (IntAct) [PMID 28666119]; SLC1A7 (IntAct) [PMID 26030842]; SLC27A4 (IntAct/BioGRID) [PMID 26496610].
PCNA interacts with SLC30A8 (IntAct/BioGRID) [PMID 32296183]; SLC35B1 (IntAct) [PMID 26030842]; SLC36A2 (IntAct) [PMID 26030842]; SLC7A2 (IntAct) [PMID 26030842]; SLX4 (BioGRID) [PMID 22902628]; SMARCAD1 (BioGRID) [PMID 21549307]; SMC1A (IntAct) [PMID 26030842]; SMN1 (IntAct) [PMID 28877994]; SMN2 (IntAct) [PMID 28877994]; SMTN (IntAct) [PMID 28877994]; SMU1 (BioGRID) [PMID 37689310]; SMYD1 (IntAct) [PMID 26030842]; SNAI1 (BioGRID) [PMID 29331416]; SNRNP70 (IntAct) [PMID 28877994]; SNRPB (BioGRID) [PMID 35831314]; SNU13 (BioGRID) [PMID 22939629]; SNW1 (IntAct) [PMID 28877994]; SNX1 (IntAct) [PMID 26030842]; SNX9 (IntAct) [PMID 28877994]; SORBS1 (IntAct) [PMID 28877994]; SORBS2 (IntAct) [PMID 28877994]; SPAG1 (BioGRID) [PMID 20849852]; SPARC (IntAct) [PMID 26030842]; SPDYE2B (IntAct) [PMID 26030842]; SPG21 (IntAct/BioGRID) [PMID 32296183, 35831314].
PCNA interacts with SPINT1 (IntAct) [PMID 28877994]; SPRTN (BioGRID) [PMID 22681887, 22894931, 22902628, 22987070, 23042605, 23042607 and 2 more]; SPTAN1 (IntAct) [PMID 28877994]; SPTBN1 (IntAct) [PMID 28877994]; SQSTM1 (IntAct) [PMID 28877994]; SRC (IntAct) [PMID 28877994]; SRF (IntAct) [PMID 26030842]; SRRM2 (IntAct) [PMID 28877994]; SRRT (IntAct) [PMID 28877994]; SRSF3 (BioGRID) [PMID 35831314]; SSR1 (IntAct) [PMID 28877994]; SSRP1 (BioGRID) [PMID 35271311]; ST3GAL1 (IntAct) [PMID 26030842]; STAG2 (IntAct) [PMID 26030842]; STARD13 (IntAct) [PMID 26030842]; STK24 (IntAct) [PMID 26030842]; STK39 (BioGRID) [PMID 22863883]; STOML2 (IntAct) [PMID 28877994]; STON2 (IntAct) [PMID 28877994]; SUB1 (HPRD) [PMID 11313979]; SUMO1 (BioGRID) [PMID 22153967]; SUZ12 (BioGRID) [PMID 27634302]; SVIL (IntAct) [PMID 26030842]; SYNPO (IntAct) [PMID 26030842]; SYPL2 (IntAct) [PMID 26030842].
PCNA interacts with TAB2 (IntAct) [PMID 26030842]; TAF1 (BIND) [PMID 12808131]; TBCB (BioGRID) [PMID 35831314]; TCOF1 (BIND/HPRD) [PMID 12171929]; TDG (BioGRID) [PMID 24962565]; TFAP4 (BioGRID) [PMID 19505873]; TGFB1 (BioGRID) [PMID 27684187]; THNSL2 (IntAct) [PMID 26030842]; TIMELESS (BioGRID/HPRD) [PMID 18451105]; TIRAP (IntAct/BioGRID) [PMID 21988832]; TLE5 (IntAct) [PMID 26030842]; TLK2 (IntAct/BioGRID) [PMID 32707033]; TMEM218 (IntAct/BioGRID) [PMID 25416956, 29892012]; TMEM25 (IntAct) [PMID 26030842]; TMEM52 (IntAct) [PMID 26030842]; TMEM70 (IntAct) [PMID 26030842]; TMOD4 (IntAct) [PMID 26030842]; TMSB4X (IntAct) [PMID 26030842]; TNFAIP1 (BioGRID) [PMID 19851886]; TNIP2 (BioGRID) [PMID 27609421]; TNNI1 (IntAct) [PMID 26030842]; TNS1 (IntAct) [PMID 26030842]; TOLLIP (BioGRID) [PMID 33545068]; TOP1 (BioGRID/HPRD) [PMID 11254741, 35271311, 35831314]; TOP2A (BioGRID) [PMID 35271311].
PCNA interacts with TP53 (BioGRID) [PMID 16861890, 27407148, 33166398, 34645785, 34795231]; TPI1 (IntAct/BioGRID) [PMID 20849852]; TRAF6 (IntAct) [PMID 17353931]; TRAIP (BioGRID) [PMID 26711499, 27462463]; TRIM23 (BioGRID) [PMID 35844135]; TRIM25 (BioGRID) [PMID 24768535]; TRIM26 (BioGRID) [PMID 33869196]; TRIM28 (BioGRID) [PMID 29955894, 32900933, 35799276]; TRIM31 (BioGRID) [PMID 34650049]; TRIM37 (BioGRID) [PMID 33194618]; TRIM54 (IntAct) [PMID 26030842]; TRIM67 (BioGRID) [PMID 36215168]; TRIOBP (IntAct) [PMID 26030842]; TSC1 (IntAct) [PMID 26030842]; TSC22D1 (IntAct) [PMID 17353931]; TSR1 (IntAct) [PMID 26030842]; TUBA1B (BioGRID) [PMID 35831314]; TUBA4A (IntAct) [PMID 26030842]; TXNIP (BioGRID) [PMID 29378950]; U2AF2 (BioGRID) [PMID 26641092]; UBA52 (DIP/BioGRID/HPRD) [PMID 15149598, 18316726, 18719106, 21422291, 35271311]; UBB (DIP/BioGRID/HPRD) [PMID 15149598, 18316726, 18719106, 21422291, 35271311]; UBC (IntAct/DIP/BioGRID/HPRD) [PMID 15149598, 18316726, 18719106, 21422291, 34642328, 35271311]; UBE2A (BioGRID) [PMID 17108083]; UBE2B (BioGRID/HPRD) [PMID 15359278, 17720710, 18316726, 20064529].
PCNA interacts with UBE2D3 (BioGRID) [PMID 22989887, 29598900, 32092106]; UBE2I (BioGRID) [PMID 32900933]; UBE2M (BioGRID) [PMID 28581483]; UBE2N (DIP/HPRD) [PMID 18316726]; UBE2V2 (DIP/HPRD) [PMID 18316726]; UBE3D (BioGRID) [PMID 36094642]; UBR2 (IntAct) [PMID 26030842]; UBR5 (BioGRID) [PMID 31586398]; UBXN6 (IntAct) [PMID 26030842]; UFL1 (BioGRID) [PMID 32807901]; UHRF1 (IntAct/BioGRID) [PMID 26496610, 30357346]; UHRF2 (IntAct/BioGRID) [PMID 21952639, 27114453, 28951215]; UNC93B1 (IntAct/BioGRID) [PMID 30833792]; UNG (BIND/BioGRID/HPRD) [PMID 10393198, 12171929]; UQCR11 (IntAct) [PMID 26030842]; UQCRC1 (IntAct) [PMID 26030842]; UQCRC2 (IntAct) [PMID 26030842]; URI1 (IntAct) [PMID 26030842]; USO1 (IntAct) [PMID 26030842]; USP1 (BioGRID) [PMID 16531995, 21768287, 22987070, 22989887, 30456385, 31796584 and 2 more]; USP10 (BioGRID) [PMID 24768535, 34914965]; USP11 (BioGRID) [PMID 32703400]; USP18 (BioGRID) [PMID 24768535]; USP2 (BioGRID) [PMID 22904075]; USP28 (IntAct) [PMID 26030842].
PCNA interacts with USP32 (IntAct) [PMID 26030842]; USP39 (BioGRID) [PMID 26344197]; USP4 (BioGRID) [PMID 25404403]; USP5 (BioGRID) [PMID 22863883]; UTY (IntAct/BioGRID) [PMID 26496610]; VARS1 (BioGRID) [PMID 35831314]; VAT1 (IntAct) [PMID 26030842]; VCP (BioGRID) [PMID 35562734]; VDAC1 (IntAct) [PMID 26030842]; VDAC3 (IntAct) [PMID 26030842]; VIRMA (IntAct/BioGRID) [PMID 26030842, 29507755]; VPS28 (IntAct) [PMID 26030842]; WAC (IntAct) [PMID 26030842]; WARS1 (BioGRID) [PMID 22863883]; WASHC5 (IntAct) [PMID 28514442]; WDHD1 (BioGRID) [PMID 35831314]; WDR4 (IntAct/DIP/BioGRID) [PMID 26751069]; WDR48 (BioGRID) [PMID 18082604]; WDR76 (BioGRID) [PMID 27248496]; WRN (BioGRID/HPRD) [PMID 10871373, 12633936, 12750383, 20600238]; WRNIP1 (BioGRID) [PMID 26549024]; WWOX (BioGRID) [PMID 30619736]; WWP2 (BioGRID) [PMID 25071155]; XIRP2 (IntAct) [PMID 26030842]; XPA (BioGRID) [PMID 23152873].
PCNA interacts with XPC (IntAct) [PMID 19279666]; XPNPEP1 (BioGRID) [PMID 22863883]; XRCC1 (BioGRID/HPRD) [PMID 15107487, 20227374, 30260704, 34111398]; XRCC5 (BioGRID/HPRD) [PMID 11239001, 12171929, 12393188, 35831314]; XRCC6 (BioGRID) [PMID 11239001, 12171929, 24695737, 35831314]; YAP1 (BioGRID) [PMID 27684187]; YBX1 (BioGRID/HPRD) [PMID 9927044, 35831314]; YWHAQ (IntAct) [PMID 26030842]; ZBTB1 (BioGRID) [PMID 24657165]; ZBTB38 (BioGRID) [PMID 29490077]; ZC3H14 (IntAct) [PMID 26030842]; ZCCHC3 (IntAct) [PMID 26030842]; ZCRB1 (IntAct) [PMID 26030842]; ZNF106 (IntAct) [PMID 26030842]; ZNF577 (IntAct) [PMID 26030842]; ZNF618 (IntAct) [PMID 26030842]; ZNF83 (IntAct) [PMID 26030842]; ZNHIT1 (IntAct) [PMID 26030842]; ZRANB1 (BioGRID) [PMID 35944360]; ZRANB3 (IntAct/BioGRID) [PMID 22759634, 24958773].
PCNA is in a complex with CCNB1 (CORUM) [PMID 7903056, 12124778]; CCNB2 (CORUM) [PMID 7903056]; CCND1 (CORUM) [PMID 7903056]; CCND3 (CORUM) [PMID 7903056]; CDK1 (CORUM) [PMID 7903056, 12124778]; CDK2 (CORUM) [PMID 7903056]; CDK4 (CORUM) [PMID 7903056]; CDK5 (CORUM) [PMID 7903056]; CDKN1A (CORUM) [PMID 7903056, 8861913]; CHTF18 (CORUM) [PMID 12171929, 18499658]; DDX11 (CORUM) [PMID 18499658]; DNMT1 (CORUM) [PMID 17085482]; DNTTIP2 (CORUM) [PMID 12786946]; DSCC1 (CORUM) [PMID 18499658]; EHMT2 (CORUM) [PMID 17085482]; EP300 (CORUM) [PMID 12015309]; ESCO1 (CORUM) [PMID 18499658]; EXO1 (CORUM) [PMID 14676842]; GADD45A (CORUM) [PMID 12124778]; GADD45B (CORUM) [PMID 12124778]; GADD45G (CORUM) [PMID 12124778]; H2AC20 (CORUM) [PMID 12786946]; H2BC21 (CORUM) [PMID 12786946]; ING1 (CORUM) [PMID 11682605, 12015309]; KIN (CORUM) [PMID 15831485].
PCNA is in a complex with LIG1 (CORUM) [PMID 9563011]; MLH1 (CORUM) [PMID 9469823, 14676842, 16204460, 16303135]; MSH2 (CORUM) [PMID 9469823, 11005803, 16204460, 16303135]; MSH6 (CORUM) [PMID 11005803, 16204460, 16303135]; PCLAF (CORUM) [PMID 16288740]; PMS1 (CORUM) [PMID 16303135]; PMS2 (CORUM) [PMID 9469823, 16204460]; POLA1 (CORUM) [PMID 9114436, 9279361, 9563011, 11968016]; POLA2 (CORUM) [PMID 9114436, 9279361, 9563011, 11968016]; POLD1 (CORUM) [PMID 9114436, 9279361, 9563011, 11328591, 11968016]; POLD2 (CORUM) [PMID 9114436, 9279361, 9563011, 11328591, 11968016]; POLD3 (CORUM) [PMID 9114436, 9279361, 9563011, 11328591, 11968016]; POLD4 (CORUM) [PMID 9114436, 9279361, 9563011, 11328591, 11968016]; POLE (CORUM) [PMID 9114436, 9563011, 11968016]; POLE2 (CORUM) [PMID 9114436, 9563011, 11968016]; POLE3 (CORUM) [PMID 9114436, 9563011, 11968016]; POLE4 (CORUM) [PMID 9114436, 9563011, 11968016]; PRIM1 (CORUM) [PMID 9114436, 9279361, 9563011, 11968016]; PRIM2 (CORUM) [PMID 9114436, 9279361, 9563011, 11968016]; RFC1 (CORUM) [PMID 9114436, 9279361, 9563011, 11968016]; RFC2 (CORUM) [PMID 12171929]; RFC3 (CORUM) [PMID 12171929]; RFC4 (CORUM) [PMID 12171929]; RFC5 (CORUM) [PMID 12171929]; RPA1 (CORUM) [PMID 9114436, 9279361, 11968016, 15831485].
PCNA is in a complex with TOP1 (CORUM) [PMID 9114436, 9279361, 11968016]; TOP2A (CORUM) [PMID 9114436, 9279361, 11968016]; WDHD1 (CORUM) [PMID 18499658]; XRCC5 (CORUM) [PMID 11239001]; XRCC6 (CORUM) [PMID 11239001].